GO term: regulation of Ral protein signal transduction
Species: Bos taurus
Database: Gene Ontology annotations
Description: Any process that modulates the frequency, rate or extent of Ral protein signal transduction.
Identifier: GO:0032485
Parent terms: is a regulation of small GTPase mediated signal transduction
Regulates: regulates Ral protein signal transduction
Aspect: biological process
Evidence codes: IBA biological aspect of ancestor; IEA electronic annotation

Genes annotated directly (2):
- RALGPS1 (Ral GEF with PH domain and SH3 binding motif 1): involved in, IEA
- RALGPS2 (Ral GEF with PH domain and SH3 binding motif 2): involved in, IBA
